Joubert syndrome 6
Rattus norvegicus, Rat Genome Database disease ontology annotations

A Joubert syndrome that has material basis in homozygous or compound heterozygous mutation in the TMEM67 gene on chromosome 8q22.

Identifier: DOID:0111001
Synonyms: JBTS6
Parent terms: is a Joubert syndrome; is a ocular motility disease; is a kidney disease
Evidence codes: ISO sequence orthology; ISS sequence or structural similarity

Genes annotated directly (2):
- Mcm8 (minichromosome maintenance 8 homologous recombination repair factor): ISO from ClinVar PMID:25741868
- Tmem67 (transmembrane protein 67): ISO from CTD; ISO from OMIM; ISO from ClinVar PMID:17160906; 2 more
